Organism: Danio rerio
Source: Alliance of Genome Resources disease annotations
Evidence codes: IEA electronic annotation

Associated genes (1):
- spout1 (SPOUT domain containing methyltransferase 1): implicated via orthology, IEA based on SPOUT1 (Hsa)

Disease: neurodevelopmental disorder with poor growth, seizures, and brain abnormalities
An autosomal recessive intellectual developmental disorder characterized by poor overall growth with short stature and microcephaly, motor and speech delay, and mild-to-severely impaired intellectual development that has material basis in homozygous or compound heterozygous mutation in the SPOUT1 gene on chromosome 9q34.
Identifier: DOID:0070814
Synonyms: NEDGSB; SPOUT1-related disorder
Parent terms: is a autosomal recessive intellectual developmental disorder
